stress resistance: decreased (part 3 of 3)
Saccharomyces cerevisiae S288C, Saccharomyces Genome Database phenotype annotations

The level of resistance to stress conditions.

Child terms with annotated genes: stress resistance: decreased (zinc dichloride) (432); stress resistance: decreased (zinc(2+)) (3); stress resistance: decreased (ethanol) (3); stress resistance: decreased (acetic acid) (5); stress resistance: decreased (copper(II) sulfate) (2)
Further genes annotated only to more specific terms: 389

Genes whose perturbation gives this phenotype, continued:
- SKN7 (kinase-regulated stress-responsive transcription factor SKN7): null, systematic mutation set, visible light (400-700nm), sensitive to visible light induced stress; high confidence PMID:33198745
- SLX4: null, systematic mutation set, visible light (400-700nm), sensitive to visible light induced stress; high confidence PMID:33198745
- SMY2: null, systematic mutation set, visible light (400-700nm), sensitive to visible light induced stress; high confidence PMID:33198745
- SND3: null, systematic mutation set, visible light (400-700nm), sensitive to visible light induced stress; medium confidence PMID:33198745
- SNZ2: null, systematic mutation set, visible light (400-700nm), sensitive to visible light induced stress; medium confidence PMID:33198745
- SOD1: null, systematic mutation set, visible light (400-700nm), sensitive to visible light induced stress; high confidence PMID:33198745
- SPO23: null, systematic mutation set, visible light (400-700nm), sensitive to visible light induced stress; high confidence PMID:33198745
- SPO75: null, systematic mutation set, visible light (400-700nm), sensitive to visible light induced stress; high confidence PMID:33198745
- SPR1: null, systematic mutation set, visible light (400-700nm), sensitive to visible light induced stress; medium confidence PMID:33198745
- SPS19: null, systematic mutation set, visible light (400-700nm), sensitive to visible light induced stress; medium confidence PMID:33198745
- SPT20: null, systematic mutation set, visible light (400-700nm), sensitive to visible light induced stress; medium confidence PMID:33198745
- SPT23: null, systematic mutation set, visible light (400-700nm), sensitive to visible light induced stress; high confidence PMID:33198745
- SPT7: null, systematic mutation set, visible light (400-700nm), sensitive to visible light induced stress; medium confidence PMID:33198745
- SRB5: null, systematic mutation set, visible light (400-700nm), sensitive to visible light induced stress; medium confidence PMID:33198745
- SRN2: null, systematic mutation set, visible light (400-700nm), sensitive to visible light induced stress; medium confidence PMID:33198745
- SRP40: null, systematic mutation set, visible light (400-700nm), sensitive to visible light induced stress; high confidence PMID:33198745
- SSE1: null, systematic mutation set, visible light (400-700nm), sensitive to visible light induced stress; high confidence PMID:33198745
- SSK2: null, homozygous diploid, visible light (400-700nm), validated most sensitive to visible light induced stress PMID:33198745; null, systematic mutation set, visible light (400-700nm), sensitive to visible light induced stress; medium confidence PMID:33198745
- SSP2: null, systematic mutation set, visible light (400-700nm), sensitive to visible light induced stress; high confidence PMID:33198745
- SSU1: null, systematic mutation set, visible light (400-700nm), sensitive to visible light induced stress; high confidence PMID:33198745
- STE50: null, systematic mutation set, visible light (400-700nm), sensitive to visible light induced stress; high confidence PMID:33198745
- STO1: null, systematic mutation set, visible light (400-700nm), sensitive to visible light induced stress; medium confidence PMID:33198745
- STP22: null, systematic mutation set, visible light (400-700nm), sensitive to visible light induced stress; medium confidence PMID:33198745
- SWD1: null, systematic mutation set, visible light (400-700nm), sensitive to visible light induced stress; high confidence PMID:33198745
- SWD3: null, systematic mutation set, visible light (400-700nm), sensitive to visible light induced stress; high confidence PMID:33198745
- SYP1: null, systematic mutation set, visible light (400-700nm), sensitive to visible light induced stress; high confidence PMID:33198745
- TAE1: null, systematic mutation set, visible light (400-700nm), sensitive to visible light induced stress; high confidence PMID:33198745
- TAL1: null, systematic mutation set, visible light (400-700nm), sensitive to visible light induced stress; medium confidence PMID:33198745
- TCO89: null, systematic mutation set, visible light (400-700nm), sensitive to visible light induced stress; high confidence PMID:33198745
- TEC1: null, systematic mutation set, visible light (400-700nm), sensitive to visible light induced stress; high confidence PMID:33198745
- TEF4: null, systematic mutation set, visible light (400-700nm), sensitive to visible light induced stress; medium confidence PMID:33198745
- TGL4: null, systematic mutation set, visible light (400-700nm), sensitive to visible light induced stress; high confidence PMID:33198745
- TGS1: null, systematic mutation set, visible light (400-700nm), sensitive to visible light induced stress; medium confidence PMID:33198745
- THI7: null, systematic mutation set, visible light (400-700nm), sensitive to visible light induced stress; medium confidence PMID:33198745
- THR4: null, systematic mutation set, visible light (400-700nm), sensitive to visible light induced stress; medium confidence PMID:33198745
- TIF3: null, systematic mutation set, visible light (400-700nm), sensitive to visible light induced stress; medium confidence PMID:33198745
- TMA23: null, systematic mutation set, visible light (400-700nm), sensitive to visible light induced stress; high confidence PMID:33198745
- TMA7: null, systematic mutation set, visible light (400-700nm), sensitive to visible light induced stress; medium confidence PMID:33198745
- TOF2: null, systematic mutation set, visible light (400-700nm), sensitive to visible light induced stress; high confidence PMID:33198745
- TOM1: null, systematic mutation set, visible light (400-700nm), sensitive to visible light induced stress; medium confidence PMID:33198745
- TOP1: null, systematic mutation set, visible light (400-700nm), sensitive to visible light induced stress; medium confidence PMID:33198745
- TPH3: null, systematic mutation set, visible light (400-700nm), sensitive to visible light induced stress; medium confidence PMID:33198745
- TPO4: null, systematic mutation set, visible light (400-700nm), sensitive to visible light induced stress; medium confidence PMID:33198745
- TRM7: null, systematic mutation set, visible light (400-700nm), sensitive to visible light induced stress; medium confidence PMID:33198745
- TRM9: null, systematic mutation set, visible light (400-700nm), sensitive to visible light induced stress; medium confidence PMID:33198745
- TSA1: null, classical genetics, visible light (400-700nm), sensitive to visible light induced stress PMID:33198745
- TUL1: null, systematic mutation set, visible light (400-700nm), sensitive to visible light induced stress; high confidence PMID:33198745
- TVP38: null, systematic mutation set, visible light (400-700nm), sensitive to visible light induced stress; high confidence PMID:33198745
- UBI4: null, systematic mutation set, visible light (400-700nm), sensitive to visible light induced stress; high confidence PMID:33198745
- UBP11: null, systematic mutation set, visible light (400-700nm), sensitive to visible light induced stress; high confidence PMID:33198745
- UBP2: null, systematic mutation set, visible light (400-700nm), sensitive to visible light induced stress; medium confidence PMID:33198745
- UBX4: null, systematic mutation set, visible light (400-700nm), sensitive to visible light induced stress; medium confidence PMID:33198745
- URA8: null, systematic mutation set, visible light (400-700nm), sensitive to visible light induced stress; high confidence PMID:33198745
- VAC17: null, systematic mutation set, visible light (400-700nm), sensitive to visible light induced stress; medium confidence PMID:33198745
- VAM10: null, systematic mutation set, visible light (400-700nm), sensitive to visible light induced stress; medium confidence PMID:33198745
- VMA10: null, systematic mutation set, visible light (400-700nm), sensitive to visible light induced stress; medium confidence PMID:33198745
- VMA11: null, systematic mutation set, visible light (400-700nm), sensitive to visible light induced stress; medium confidence PMID:33198745
- VMA2: null, systematic mutation set, visible light (400-700nm), sensitive to visible light induced stress; medium confidence PMID:33198745
- VMA9: null, homozygous diploid, visible light (400-700nm), validated most sensitive to visible light induced stress; data from YCL007C, a dubious ORF overlappi PMID:33198745
- VNX1: null, systematic mutation set, visible light (400-700nm), sensitive to visible light induced stress; medium confidence PMID:33198745
- VPH1: null, systematic mutation set, visible light (400-700nm), sensitive to visible light induced stress; high confidence PMID:33198745
- VPS1: null, systematic mutation set, visible light (400-700nm), sensitive to visible light induced stress; high confidence PMID:33198745
- VPS15: null, systematic mutation set, visible light (400-700nm), sensitive to visible light induced stress; medium confidence PMID:33198745
- VPS16: null, systematic mutation set, visible light (400-700nm), sensitive to visible light induced stress; medium confidence PMID:33198745
- VPS17: null, systematic mutation set, visible light (400-700nm), sensitive to visible light induced stress; high confidence PMID:33198745
- VPS24: null, systematic mutation set, visible light (400-700nm), sensitive to visible light induced stress; high confidence PMID:33198745
- VPS25: null, systematic mutation set, visible light (400-700nm), sensitive to visible light induced stress; high confidence PMID:33198745
- VPS27: null, homozygous diploid, visible light (400-700nm), validated most sensitive to visible light induced stress; data from YNR005C, a dubious ORF overlappi PMID:33198745; null, systematic mutation set, visible light (400-700nm), sensitive to visible light induced stress; medium confidence PMID:33198745
- VPS28: null, systematic mutation set, visible light (400-700nm), sensitive to visible light induced stress; medium confidence PMID:33198745
- VPS3: null, systematic mutation set, visible light (400-700nm), sensitive to visible light induced stress; medium confidence PMID:33198745
- VPS33 (tethering complex ATP-binding subunit VPS33): null, systematic mutation set, visible light (400-700nm), sensitive to visible light induced stress; medium confidence PMID:33198745
- VPS34: null, systematic mutation set, visible light (400-700nm), sensitive to visible light induced stress; medium confidence PMID:33198745
- VPS51: null, systematic mutation set, visible light (400-700nm), sensitive to visible light induced stress; high confidence PMID:33198745
- VPS63: null, systematic mutation set, visible light (400-700nm), sensitive to visible light induced stress; medium confidence PMID:33198745
- VPS69: null, systematic mutation set, visible light (400-700nm), sensitive to visible light induced stress; medium confidence PMID:33198745
- VPS70: null, systematic mutation set, visible light (400-700nm), sensitive to visible light induced stress; high confidence PMID:33198745
- VPS8: null, systematic mutation set, visible light (400-700nm), sensitive to visible light induced stress; high confidence PMID:33198745
- VPS9: null, systematic mutation set, visible light (400-700nm), sensitive to visible light induced stress; medium confidence PMID:33198745
- VRP1: null, systematic mutation set, visible light (400-700nm), sensitive to visible light induced stress; medium confidence PMID:33198745
- VTS1: null, systematic mutation set, visible light (400-700nm), sensitive to visible light induced stress; high confidence PMID:33198745
- WHI2 (Whi2p): null, systematic mutation set, visible light (400-700nm), sensitive to visible light induced stress; medium confidence PMID:33198745
- WSS1: null, systematic mutation set, visible light (400-700nm), sensitive to visible light induced stress; medium confidence PMID:33198745
- XBP1: null, systematic mutation set, visible light (400-700nm), sensitive to visible light induced stress; medium confidence PMID:33198745
- XPT1: null, systematic mutation set, visible light (400-700nm), sensitive to visible light induced stress; high confidence PMID:33198745
- YAL056C-A: null, systematic mutation set, visible light (400-700nm), sensitive to visible light induced stress; high confidence PMID:33198745
- YAP1: null, homozygous diploid, visible light (400-700nm), validated most sensitive to visible light induced stress PMID:33198745; null, systematic mutation set, visible light (400-700nm), sensitive to visible light induced stress; medium confidence PMID:33198745
- YAR030C: null, systematic mutation set, visible light (400-700nm), sensitive to visible light induced stress; high confidence PMID:33198745
- YBL028C: null, systematic mutation set, visible light (400-700nm), sensitive to visible light induced stress; high confidence PMID:33198745
- YBL071C: null, systematic mutation set, visible light (400-700nm), sensitive to visible light induced stress; high confidence PMID:33198745
- YBR032W: null, systematic mutation set, visible light (400-700nm), sensitive to visible light induced stress; high confidence PMID:33198745
- YBR051W: null, systematic mutation set, visible light (400-700nm), sensitive to visible light induced stress; high confidence PMID:33198745
- YBR099C: null, systematic mutation set, visible light (400-700nm), sensitive to visible light induced stress; high confidence PMID:33198745
- YBR174C: null, systematic mutation set, visible light (400-700nm), sensitive to visible light induced stress; high confidence PMID:33198745
- YBR242W: null, systematic mutation set, visible light (400-700nm), sensitive to visible light induced stress; high confidence PMID:33198745
- YBR284W: null, systematic mutation set, visible light (400-700nm), sensitive to visible light induced stress; high confidence PMID:33198745
- YCK2: null, systematic mutation set, visible light (400-700nm), sensitive to visible light induced stress; medium confidence PMID:33198745
- YCL007C: null, systematic mutation set, visible light (400-700nm), sensitive to visible light induced stress; medium confidence PMID:33198745
- YCL046W: null, systematic mutation set, visible light (400-700nm), sensitive to visible light induced stress; high confidence PMID:33198745
- YCR006C: null, systematic mutation set, visible light (400-700nm), sensitive to visible light induced stress; high confidence PMID:33198745
- YCR087C-A: null, systematic mutation set, visible light (400-700nm), sensitive to visible light induced stress; high confidence PMID:33198745
- YCR099C: null, systematic mutation set, visible light (400-700nm), sensitive to visible light induced stress; high confidence PMID:33198745
- YDJ1 (type I HSP40 co-chaperone YDJ1): null, homozygous diploid, visible light (400-700nm), validated most sensitive to visible light induced stress PMID:33198745; null, systematic mutation set, visible light (400-700nm), sensitive to visible light induced stress; medium confidence PMID:33198745
- YDL026W: null, systematic mutation set, visible light (400-700nm), sensitive to visible light induced stress; high confidence PMID:33198745
- YDR340W: null, systematic mutation set, visible light (400-700nm), sensitive to visible light induced stress; medium confidence PMID:33198745
- YDR433W: null, systematic mutation set, visible light (400-700nm), sensitive to visible light induced stress; medium confidence PMID:33198745
- YEL1: null, systematic mutation set, visible light (400-700nm), sensitive to visible light induced stress; high confidence PMID:33198745
- YET3: null, systematic mutation set, visible light (400-700nm), sensitive to visible light induced stress; medium confidence PMID:33198745
- YGR039W (uncharacterized protein): null, systematic mutation set, visible light (400-700nm), sensitive to visible light induced stress; medium confidence PMID:33198745
- YGR160W: null, systematic mutation set, visible light (400-700nm), sensitive to visible light induced stress; medium confidence PMID:33198745
- YHL012W: null, systematic mutation set, visible light (400-700nm), sensitive to visible light induced stress; high confidence PMID:33198745
- YIR020C: null, systematic mutation set, visible light (400-700nm), sensitive to visible light induced stress; medium confidence PMID:33198745
- YJL215C: null, systematic mutation set, visible light (400-700nm), sensitive to visible light induced stress; medium confidence PMID:33198745
- YJL218W: null, systematic mutation set, visible light (400-700nm), sensitive to visible light induced stress; high confidence PMID:33198745
- YJR115W: null, systematic mutation set, visible light (400-700nm), sensitive to visible light induced stress; high confidence PMID:33198745
- YJR124C: null, systematic mutation set, visible light (400-700nm), sensitive to visible light induced stress; high confidence PMID:33198745
- YJR128W: null, systematic mutation set, visible light (400-700nm), sensitive to visible light induced stress; high confidence PMID:33198745
- YKE2: null, systematic mutation set, visible light (400-700nm), sensitive to visible light induced stress; medium confidence PMID:33198745
- YKL107W: null, systematic mutation set, visible light (400-700nm), sensitive to visible light induced stress; high confidence PMID:33198745
- YKL147C: null, systematic mutation set, visible light (400-700nm), sensitive to visible light induced stress; high confidence PMID:33198745
- YKL222C: null, systematic mutation set, visible light (400-700nm), sensitive to visible light induced stress; high confidence PMID:33198745
- YKR012C: null, systematic mutation set, visible light (400-700nm), sensitive to visible light induced stress; medium confidence PMID:33198745
- YKR032W: null, systematic mutation set, visible light (400-700nm), sensitive to visible light induced stress; high confidence PMID:33198745
- YKR033C: null, systematic mutation set, visible light (400-700nm), sensitive to visible light induced stress; high confidence PMID:33198745
- YKR040C: null, systematic mutation set, visible light (400-700nm), sensitive to visible light induced stress; high confidence PMID:33198745
- YKR070W: null, systematic mutation set, visible light (400-700nm), sensitive to visible light induced stress; high confidence PMID:33198745
- YLF2: null, systematic mutation set, visible light (400-700nm), sensitive to visible light induced stress; high confidence PMID:33198745
- YLL044W: null, systematic mutation set, visible light (400-700nm), sensitive to visible light induced stress; medium confidence PMID:33198745
- YLR108C: null, systematic mutation set, visible light (400-700nm), sensitive to visible light induced stress; medium confidence PMID:33198745
- YLR177W: null, systematic mutation set, visible light (400-700nm), sensitive to visible light induced stress; medium confidence PMID:33198745
- YLR184W: null, systematic mutation set, visible light (400-700nm), sensitive to visible light induced stress; medium confidence PMID:33198745
- YLR294C: null, systematic mutation set, visible light (400-700nm), sensitive to visible light induced stress; medium confidence PMID:33198745
- YLR334C: null, homozygous diploid, visible light (400-700nm), validated most sensitive to visible light induced stress PMID:33198745; null, systematic mutation set, visible light (400-700nm), sensitive to visible light induced stress; medium confidence PMID:33198745
- YLR366W: null, systematic mutation set, visible light (400-700nm), sensitive to visible light induced stress; medium confidence PMID:33198745
- YML012C-A: null, systematic mutation set, visible light (400-700nm), sensitive to visible light induced stress; medium confidence PMID:33198745
- YMR031W-A: null, systematic mutation set, visible light (400-700nm), sensitive to visible light induced stress; medium confidence PMID:33198745
- YMR075C-A: null, systematic mutation set, visible light (400-700nm), sensitive to visible light induced stress; medium confidence PMID:33198745
- YMR1: null, systematic mutation set, visible light (400-700nm), sensitive to visible light induced stress; high confidence PMID:33198745
- YMR193C-A: null, systematic mutation set, visible light (400-700nm), sensitive to visible light induced stress; medium confidence PMID:33198745
- YNL040W: null, systematic mutation set, visible light (400-700nm), sensitive to visible light induced stress; medium confidence PMID:33198745
- YNL058C: null, systematic mutation set, visible light (400-700nm), sensitive to visible light induced stress; high confidence PMID:33198745
- YNL146W: null, systematic mutation set, visible light (400-700nm), sensitive to visible light induced stress; medium confidence PMID:33198745
- YNL190W: null, systematic mutation set, visible light (400-700nm), sensitive to visible light induced stress; medium confidence PMID:33198745
- YNL193W: null, systematic mutation set, visible light (400-700nm), sensitive to visible light induced stress; medium confidence PMID:33198745
- YNL198C: null, systematic mutation set, visible light (400-700nm), sensitive to visible light induced stress; medium confidence PMID:33198745
- YNL296W: null, systematic mutation set, visible light (400-700nm), sensitive to visible light induced stress; medium confidence PMID:33198745
- YNL320W: null, systematic mutation set, visible light (400-700nm), sensitive to visible light induced stress; medium confidence PMID:33198745
- YNR005C: null, systematic mutation set, visible light (400-700nm), sensitive to visible light induced stress; medium confidence PMID:33198745
- YNR048W: null, systematic mutation set, visible light (400-700nm), sensitive to visible light induced stress; medium confidence PMID:33198745
- YOL014W: null, systematic mutation set, visible light (400-700nm), sensitive to visible light induced stress; medium confidence PMID:33198745
- YOR012W: null, systematic mutation set, visible light (400-700nm), sensitive to visible light induced stress; medium confidence PMID:33198745
- YOR019W: null, systematic mutation set, visible light (400-700nm), sensitive to visible light induced stress; medium confidence PMID:33198745
- YOR343C: null, systematic mutation set, visible light (400-700nm), sensitive to visible light induced stress; medium confidence PMID:33198745
- YPF1: null, systematic mutation set, visible light (400-700nm), sensitive to visible light induced stress; high confidence PMID:33198745
- YPK2: null, systematic mutation set, visible light (400-700nm), sensitive to visible light induced stress; medium confidence PMID:33198745
- YPL080C (uncharacterized protein): null, systematic mutation set, visible light (400-700nm), sensitive to visible light induced stress; medium confidence PMID:33198745
- YPT11: null, systematic mutation set, visible light (400-700nm), sensitive to visible light induced stress; high confidence PMID:33198745
- YPT7: null, systematic mutation set, visible light (400-700nm), sensitive to visible light induced stress; medium confidence PMID:33198745
- YRA2: null, systematic mutation set, visible light (400-700nm), sensitive to visible light induced stress; high confidence PMID:33198745
- YVH1: null, systematic mutation set, visible light (400-700nm), sensitive to visible light induced stress; medium confidence PMID:33198745
- ZUO1: null, systematic mutation set, visible light (400-700nm), sensitive to visible light induced stress; medium confidence PMID:33198745
